# fatty acid elongation (GO:0030497)

Organism: Danio rerio
Source: FishEnrichr library GO Biological Process GeneRIF Predicted zscore
Set type: genes predicted for the term from their co-expression with genes already linked to it

Genes (71):
abrab, amh, bbs7, camk1gb, cdc14aa, chrna6, cldnb, clrn1, crb1, crb3a, dharma, epas1b, esr1, esr2b, fscn2b, ftr82, gatd3l, gja10b, gmnn, gna13a, gnb1a, gnb5b, grhl3, guca1ab.1, hs3st3l,
inhbab, insm1a, ip6k2a, kcng4b, keap1a, klf2a, lef1, lhx4, lrp2a, marchf8, mespaa, mul2, musk, myo6b, myod1, ndrg1b, nme2a, nphs1, nrl, opn1lw1, opn1lw2, opn4.1, pde6c, pdha1b, pdlim5a,
phox2bb, ppp3ca, prnpa, rangrf, rbp3, reep6, rho, rhol, rln1, sema6d, shox2, six1b, six7, smad7, spns2, tll1, tshz3b, unc119a1, wnt9b, zdhhc16a, znf385c
